Organism: Aspergillus nidulans FGSC A4
Source: Gene Ontology annotations
Aspect: biological process
Evidence codes: IBA biological aspect of ancestor; IEA electronic annotation

Genes annotated directly: involved in, IBA (10):
ANIA_01335, ANIA_02745, ANIA_03171, ANIA_03828, ANIA_08282, racA, rho2, rho3, rhoA, rhoC

Genes annotated directly: involved in, IEA (4):
- ANIA_07576 (GTPase-activating protein LRG1)
- ANIA_08751 (serine/threonine-protein kinase sidB)
- hulA
- sitA (protein sitA)

Further genes annotated to more specific terms (21):
- ANIA_00184 (GMF family protein)
- ANIA_00837 (putative gelsolin repeat protein)
- ANIA_01306 (gelsolin family protein)
- ANIA_01462 (cytoskeletal protein-binding protein SLA1)
- ANIA_02756 (protein slaB)
- ANIA_04919 (actin-related protein 2/3 complex subunit 5 family protein)
- ANIA_05778 (WD40 repeat domain-containing protein)
- ANIA_06341 (coronin)
- ANIA_06908 (FHA domain protein)
- ANIA_07289 (twinfilin)
- ANIA_07587 (uncharacterized protein)
- ANIA_10942 (WD40 repeat domain-containing protein)
- ANIA_11139 (uncharacterized protein)
- bimG
- cap1
- cap2 (F-actin-capping protein subunit beta)
- capA (adenylate cyclase-binding protein)
- cdcA (phosphoprotein phosphatase CDC14)
- kin1 (protein kin1)
- pfy1 (profilin)
- sho1 (osmosensor SHO1)

GO term: regulation of actin cytoskeleton organization
Any process that modulates the frequency, rate or extent of the formation, arrangement of constituent parts, or disassembly of cytoskeletal structures comprising actin filaments and their associated proteins.
Identifier: GO:0032956
Synonyms: regulation of actin cytoskeleton organisation
Parent terms: is a regulation of actin filament-based process; is a regulation of cytoskeleton organization
Regulates: regulates actin cytoskeleton organization
Child terms with annotated genes: regulation of actin filament length (11); regulation of actomyosin structure organization (4); regulation of actin filament organization (19)
